Organism: Homo sapiens
Source: ChEA3, GTEx co-expression library
Content: the 300 genes whose expression follows the factor's most closely across GTEx samples

Co-expressed genes (300):
PTH, PAX1, CASR, GPR32, TMC3, SYCP2L, BSPRY, DNAH11, CCDC86, KL, NLRP5, CHGA, GRM7-AS2, PLSCR5, KIF13B, TINF2, LINC00886, SYT12, DMRT2, PRICKLE2-AS1, RNF217, LINC01085, PVALB, PCDHAC1, ICE2,
MIR4493, KANSL1L, GCNT1, TMEM184C, ESPNP, SLC71A2, DMRT3, ATP6AP2, COG2, RAPGEF5, PDRG1, MCIDAS, LINC00994, MAFB, PTCH2, SLC17A5, VDR, KLHDC7B, TRPM7, RNF217-AS1, LINC01814, ACSL3, ARFGEF2, GATA3-AS1, ADGRG2,
SGK1, ID2, RAB6D, SLC36A1, EPHA1, HMCES, LAPTM4B, SFXN2, ADTRP, SACS, WDR86-AS1, SSC4D, USP17L8, LINC02287, GLRA4, STXBP5, ACTR3C, OR7C1, LZTS1, EI24, CAPG, TMEM116, PLA2G4A, SLC7A8, GAREM2,
SLC16A11, LINC01213, CLEC2L, IGDCC3, HMGXB3, EFCAB14, CD109, HCAR1, CD226, NUCB2, PKIA-AS1, TMEM221, OR7A5, PBX3, ALX3, PCDHAC2, FOXO6, TBX1, SLC71A1, OSBPL3, MYO3B, ZNF69, PTDSS1, PTN, TECR,
RALB, POU2AF3, CNNM2, OR5D14, TDRKH, WDR86, RASAL1, ANXA7, ILDR1, PLXNA1, MSX2, LYPD6, POU2AF2, GATA3, FIGNL2, STT3A, PPFIBP2, ITPR1, MIR659, INPP5J, SPDYE2, PCDHA13, MIR556, RHOC, SIX1,
FAM66E, CBR3-AS1, KCNJ2, ODAD3, LINC00605, RGL3, CA8, MIR1301, SIX4, MILIP, ATP1A1, PIGH, CD46, MIRLET7I, CHRNA4, STEAP3, PXMP4, CD9, NAALADL2, OR10AC1, FAM13A, LINC01701, TMED4, METTL18, XIST,
FAXDC2, MAF, ATP5F1B, ATP1B1, NAA40, H19, SNORD116-13, TMCO4, STT3A-AS1, WDR31, SLC7A2, PIGO, FIRRM, LGI2, NEDD8, SPINT1-AS1, OR7E91P, PAQR4, NCKAP1L, MIR4737, DDX5, UNC50, CBX6, LRTM1, CISD1,
GSTM1, GPR160, RNF121, SYK, DCTN1, TUB-AS1, C19orf81, FGF13-AS1, PSMD1, CCNO, PALM3, SPATS2, MTFR1L, CD4, SON, PCYOX1L, MIR1915, CLCNKA, ARSK, KIAA1549L, IRF2BPL, ATP5F1A, TSTD1, SH2B1, UPF1,
ALDOA, PIK3R4, ZNF175, RPP25, NPIPB2, PIGQ, C8orf34-AS1, PRLR, FUCA2, FCSK, GMPR2, KATNAL2, KIF16B, EML2, EPN3, NCKIPSD, SYNE4, SLC33A2, C11orf52, ZBTB4, DDB1, DNAH2, LYPLA2, SMARCA2, RARRES2,
EYA1, GRM7, OR2A12, DOP1B, LRRN2, RCAN1, HERC1, PRDM4, TRIM43, MIR941-4, DLG5, SH3GLB2, ERMP1, GSR, UBA1, TMEM129, SGMS1, RXRA, ARF1, FOXL2, PTGDR2, PATZ1, NHLRC4, RAB6C, DANT2,
STAC, ZNF439, KCNH2, SMOX, PIP5KL1, ERBB2, SDHAF4, NMRK1, KCNJ16, TRIM68, GPAA1, TBC1D13, DLG3-AS1, SLC38A6, PTPRD, G6PC3, PTGES, EZR, CCNA1, RBBP8NL, SEC24C, AP1AR, FAM86C2P, EMILIN2, PRKAB2,
HOXA2, PEBP1, MYO5A, KLHL14, SPOCK3, ERVFRD-1, DENR, SNORD116-30, TCTN3, SNORA63E, DNPH1, PABPC4L, OLMALINC, REPIN1, TSPAN10, HOXB2, TMX2, OR6C65, ZNF765, MIR600HG, LINC01607, ACOXL-AS1, MYBPC2, ANKRD52, TFG

Transcription factor: GCM2 (GCM transcription factor 2)
